GO term: inner mitochondrial membrane organization
Species: Xenopus tropicalis
Database: Gene Ontology annotations
Description: A process that is carried out at the cellular level which results in the assembly, arrangement of constituent parts, or disassembly of the mitochondrial inner membrane.
Identifier: GO:0007007
Synonyms: inner mitochondrial membrane organisation; mitochondrial inner membrane organization
Parent terms: is a mitochondrial membrane organization
Child terms with annotated genes: protein insertion into mitochondrial inner membrane from matrix (4); cristae formation (6); protein insertion into mitochondrial inner membrane (7)
Aspect: biological process
Evidence codes: IBA biological aspect of ancestor; ISS sequence or structural similarity

Genes annotated directly (1):
- letm1 (leucine zipper-EF-hand containing transmembrane protein 1): acts upstream of or within, ISS

Genes annotated directly: involved in, IBA (4):
chchd3, tmem11, ghitm, tafazzin

Further genes annotated to more specific terms (17):
- apoo (apolipoprotein O)
- apool (apolipoprotein O-like)
- bcs1l (BCS1 homolog, ubiquinol-cytochrome c reductase complex chaperone)
- cox18 (cytochrome c oxidase assembly factor COX18)
- dnajc11 (DnaJ heat shock protein family (Hsp40) member C11)
- immt (inner membrane protein, mitochondrial)
- maip1 (matrix AAA peptidase interacting protein 1)
- micos13 (mitochondrial contact site and cristae organizing system subunit 13)
- oxa1l (oxidase (cytochrome c) assembly 1-like)
- romo1 (reactive oxygen species modulator 1)
- samm50 (SAMM50 sorting and assembly machinery component)
- timm10 (translocase of inner mitochondrial membrane 10 homolog)
- timm10b (translocase of inner mitochondrial membrane 10 homolog B)
- timm22 (translocase of inner mitochondrial membrane 22 homolog)
- timm29 (translocase of inner mitochondrial membrane 29)
- timm9 (translocase of inner mitochondrial membrane 9 homolog)
- tomm70 (translocase of outer mitochondrial membrane 70)
